Organism: Homo sapiens
Source: Harmonizome dataset PFOCR Pathway Figure Associations 2024
Set type: pathway
Association: protein-pathway associations extracted from figures in published literature
Measurement: association by literature curation

Genes (14):
- BUB1 (BUB1 mitotic checkpoint serine/threonine kinase)
- CA14 (carbonic anhydrase 14)
- CDK2 (cyclin dependent kinase 2)
- CUL1 (cullin 1)
- IFNG (interferon gamma)
- MAL (mal, T cell differentiation protein (MAL blood group))
- MYT1 (myelin transcription factor 1)
- NODAL (nodal growth differentiation factor)
- PCNA (proliferating cell nuclear antigen)
- RAE1 (ribonucleic acid export 1)
- RHOH (ras homolog family member H)
- SKP1 (S-phase kinase associated protein 1)
- SKP2 (S-phase kinase associated protein 2)
- SP1 (Sp1 transcription factor)

Gene set: PMC3146004__F4
Pathway assignment of the important genes based on KEGG (Pathway Figure Optical Character Recognition, )
Study: PMC3146004
Link: https://pfocr.wikipathways.org/figures/PMC3146004__F4.html
